microRNA set: serine family amino acid metabolic process (GO:0009069)
Species: Homo sapiens
Database: miEAA, GO Annotations indirect mature

microRNAs (103):
hsa-let-7a-5p, hsa-miR-106b-5p, hsa-miR-1200, hsa-miR-1285-3p, hsa-miR-1292-3p, hsa-miR-139-3p, hsa-miR-1468-3p, hsa-miR-17-3p, hsa-miR-193a-5p, hsa-miR-193b-3p, hsa-miR-197-3p, hsa-miR-19a-3p, hsa-miR-19b-3p, hsa-miR-203a-5p, hsa-miR-215-3p, hsa-miR-2681-5p, hsa-miR-3140-5p, hsa-miR-3160-3p, hsa-miR-3187-5p, hsa-miR-324-5p, hsa-miR-34b-3p, hsa-miR-3614-5p, hsa-miR-3713, hsa-miR-371a-5p, hsa-miR-371b-5p,
hsa-miR-372-5p, hsa-miR-373-5p, hsa-miR-377-5p, hsa-miR-378a-5p, hsa-miR-378g, hsa-miR-4252, hsa-miR-4452, hsa-miR-4455, hsa-miR-4486, hsa-miR-4487, hsa-miR-455-3p, hsa-miR-4640-5p, hsa-miR-4649-5p, hsa-miR-4680-3p, hsa-miR-4714-3p, hsa-miR-4726-5p, hsa-miR-4768-3p, hsa-miR-4793-3p, hsa-miR-4999-3p, hsa-miR-506-5p, hsa-miR-508-5p, hsa-miR-5189-5p, hsa-miR-548a-5p, hsa-miR-548ab, hsa-miR-548ad-5p,
hsa-miR-548ae-5p, hsa-miR-548ag, hsa-miR-548aj-5p, hsa-miR-548ak, hsa-miR-548am-5p, hsa-miR-548ap-5p, hsa-miR-548aq-5p, hsa-miR-548ar-5p, hsa-miR-548as-5p, hsa-miR-548au-5p, hsa-miR-548aw, hsa-miR-548ay-5p, hsa-miR-548b-5p, hsa-miR-548bb-5p, hsa-miR-548c-5p, hsa-miR-548d-5p, hsa-miR-548f-5p, hsa-miR-548g-5p, hsa-miR-548h-5p, hsa-miR-548i, hsa-miR-548j-5p, hsa-miR-548o-5p, hsa-miR-548q, hsa-miR-548w, hsa-miR-548x-5p,
hsa-miR-548y, hsa-miR-558, hsa-miR-559, hsa-miR-574-5p, hsa-miR-6086, hsa-miR-612, hsa-miR-616-3p, hsa-miR-616-5p, hsa-miR-649, hsa-miR-6499-3p, hsa-miR-6500-3p, hsa-miR-6508-3p, hsa-miR-6512-3p, hsa-miR-6516-5p, hsa-miR-661, hsa-miR-665, hsa-miR-6720-5p, hsa-miR-6729-5p, hsa-miR-6760-3p, hsa-miR-6840-3p, hsa-miR-6860, hsa-miR-6867-5p, hsa-miR-744-5p, hsa-miR-766-3p, hsa-miR-7703,
hsa-miR-877-5p, hsa-miR-9-5p, hsa-miR-939-3p
